# gliclazide pharmacodynamics pathway

Organism: Rattus norvegicus
Source: Rat Genome Database Pathway Ontology annotations
Evidence codes: ISO sequence orthology

The pathway of gliclazide-target interaction and of the biochemical or physiological responses to drug. The drug is used in the treatment of type 2 diabetes mellitus. Genetic variations can cause differences in the response of the organism to the drug.

Genes annotated directly: ISO from SMPDB (6):
Abcc8 Cacna1a Cacna2d2 Cacnb1 Ins2 Slc2a2

Identifier: PW:0002008
Parent terms: is a gliclazide drug pathway
